D-xylose catabolic process
Bos taurus, Gene Ontology annotations

The chemical reactions and pathways resulting in the breakdown of D-xylose, a naturally occurring plant polysaccharide.

Identifier: GO:0042843
Synonyms: D-xylose breakdown; D-xylose catabolism; D-xylose degradation
Parent terms: is a pentose catabolic process; is a D-xylose metabolic process
Aspect: biological process
Evidence codes: IBA biological aspect of ancestor

Genes annotated directly (1):
- DHDH (dihydrodiol dehydrogenase): involved in, IBA
